Dars2
Mus musculus, miEAA, NPInter mature

microRNAs (3):
mmu-miR-149-5p mmu-miR-3064-5p mmu-miR-3085-3p
